# Natural_killer_cell (part 2 of 4)

Organism: Homo sapiens
Source: Enrichr library Jensen TISSUES
Set type: genes or proteins expressed in a tissue or cell type
Resource: http://tissues.jensenlab.org/

Genes, continued:
ECI1, ECI2, ECM2, ECPAS, ECSIT, ECT2, ECT2L, EDC3, EDC4, EDEM1, EDEM2, EDF1, EDIL3, EDRF1, EEA1, EED, EEF1A1, EEF1A2, EEF1B2, EEF1D, EEF1E1, EEF2, EEF2KMT, EEFSEC, EEIG1,
EFCAB13, EFCAB14, EFCAB5, EFHD1, EFHD2, EFL1, EFR3A, EFTUD2, EGFL8, EGLN1, EGR4, EHBP1, EHBP1L1, EHD1, EHD2, EHD3, EHD4, EHMT1, EHMT2, EI24, EIF1, EIF1AD, EIF1AX, EIF1AY, EIF1B,
EIF2A, EIF2AK1, EIF2AK2, EIF2AK3, EIF2AK4, EIF2B1, EIF2B2, EIF2B3, EIF2B4, EIF2B5, EIF2D, EIF2S1, EIF2S2, EIF2S3, EIF2S3B, EIF3A, EIF3B, EIF3C, EIF3CL, EIF3D, EIF3E, EIF3F, EIF3G, EIF3H, EIF3I,
EIF3J, EIF3K, EIF3L, EIF3M, EIF4A1, EIF4A2, EIF4A3, EIF4B, EIF4E, EIF4E2, EIF4E3, EIF4EBP1, EIF4EBP2, EIF4ENIF1, EIF4G1, EIF4G2, EIF4G3, EIF4H, EIF5, EIF5A, EIF5A2, EIF5B, EIF6, EIPR1, ELAC2,
ELANE, ELAVL1, ELAVL2, ELAVL3, ELAVL4, ELF1, ELF2, ELF4, ELK1, ELK3, ELL, ELL3, ELMO1, ELMO2, ELMO3, ELMOD2, ELMOD3, ELOA, ELOB, ELOC, ELOF1, ELOVL1, ELOVL5, ELP1, ELP2,
ELP3, ELP4, ELP5, ELP6, EMB, EMC1, EMC2, EMC3, EMC4, EMC6, EMC7, EMC8, EMD, EME2, EMILIN1, EMILIN2, EML2, EML3, EML4, EML6, EMP3, EMSY, ENC1, ENDOD1, ENDOG,
ENGASE, ENO1, ENO2, ENO3, ENOPH1, ENOSF1, ENPP1, ENPP2, ENPP4, ENPP6, ENPP7, ENSA, ENTPD1, ENTPD4, ENTPD6, ENTR1, ENTREP1, ENTREP3, ENY2, EOLA1, EOMES, EP300, EP400, EPB41, EPB41L1,
EPB41L2, EPB41L3, EPB41L5, EPB42, EPDR1, EPG5, EPHA2, EPHB4, EPHX2, EPM2AIP1, EPN1, EPN3, EPPK1, EPRS1, EPS15, EPS15L1, EPX, ERAL1, ERAP1, ERAP2, ERBB2, ERBIN, ERC1, ERC2, ERCC1,
ERCC2, ERCC3, ERCC4, ERCC5, ERCC6L2, ERF, ERG, ERG28, ERGIC1, ERGIC2, ERGIC3, ERH, ERI1, ERI3, ERLEC1, ERLIN1, ERLIN2, ERMARD, ERMP1, ERO1A, ERO1B, ERP29, ERP44, ERV3-1, ESAM,
ESCO1, ESCO2, ESD, ESF1, ESPN, ESR2, ESRP1, ESRP2, ESRRA, ESYT1, ESYT2, ETF1, ETFA, ETFB, ETFDH, ETFRF1, ETHE1, ETS1, ETS2, ETV3, ETV7, EVA1A, EVC2, EVI2A, EVI2B,
EVL, EVPL, EWSR1, EXOC1, EXOC2, EXOC3, EXOC3L2, EXOC3L4, EXOC4, EXOC5, EXOC6, EXOC6B, EXOC7, EXOC8, EXOG, EXOSC1, EXOSC10, EXOSC2, EXOSC3, EXOSC4, EXOSC5, EXOSC6, EXOSC7, EXOSC8, EXOSC9,
EXT2, EZH1, EZR, F11R, F13A1, F3, F5, F8, F8A1, F8A2, F8A3, FAAP20, FABP12, FABP5, FABP6, FADD, FADS2, FAF1, FAF2, FAH, FAHD1, FAHD2A, FAHD2B, FAM107B, FAM111A,
FAM111B, FAM114A2, FAM117A, FAM120A, FAM120A2P, FAM120B, FAM124A, FAM133A, FAM133B, FAM138C, FAM13B, FAM149B1, FAM151A, FAM153B, FAM156A, FAM161A, FAM162A, FAM162B, FAM168A, FAM169A, FAM171A1, FAM174A, FAM174C, FAM184A, FAM186B,
FAM193A, FAM193B, FAM194C, FAM20B, FAM219A, FAM21D, FAM222B, FAM229B, FAM32A, FAM3C, FAM3D, FAM47E, FAM50A, FAM50B, FAM53B, FAM53C, FAM76A, FAM76B, FAM78A, FAM78B, FAM81A, FAM81B, FAM86B1, FAM89B, FAM8A1,
FAM91A1, FAN1, FANCI, FANK1, FARSA, FARSB, FASN, FASTKD1, FASTKD4, FASTKD5, FAT1, FAT3, FAT4, FAU, FBH1, FBL, FBP1, FBP2, FBRS, FBXL12, FBXL14, FBXL18, FBXL3, FBXL5, FBXL7,
FBXO21, FBXO3, FBXO34, FBXO38, FBXO44, FBXO5, FBXO6, FBXO7, FBXO8, FBXO9, FBXW11, FBXW2, FBXW4, FBXW7, FBXW8, FBXW9, FCER1G, FCF1, FCGR3A, FCGR3B, FCGRT, FCHO1, FCHSD1, FCHSD2, FCMR,
FCN1, FCRL6, FCRLB, FCSK, FDFT1, FDPS, FDX1, FDXR, FECH, FEM1B, FEM1C, FEN1, FER, FER1L6, FERD3L, FERMT3, FES, FEV, FEZ1, FEZ2, FGA, FGB, FGD1, FGD2, FGD3,
FGD4, FGD6, FGFBP2, FGFR1, FGFR1OP2, FGFR2, FGFR3, FGFR4, FGG, FGL2, FGR, FH, FHAD1, FHIP1B, FHIP2A, FHIT, FHL1, FHL3, FHOD1, FIBP, FIG4, FIGNL1, FILIP1L, FIP1L1, FIS1,
FKBP11, FKBP15, FKBP1A, FKBP1C, FKBP2, FKBP3, FKBP4, FKBP5, FKBP8, FLAD1, FLG, FLG2, FLI1, FLII, FLNA, FLNB, FLNC, FLOT1, FLOT2, FLT1, FLT3, FLT3LG, FLT4, FLYWCH1, FLYWCH2,
FMC1, FMN1, FMNL1, FMNL2, FMNL3, FMOD, FMR1, FN1, FN3KRP, FNBP1, FNBP1L, FNBP4, FNDC3B, FNIP1, FNTA, FOCAD, FOLR1, FOS, FOSB, FOSL1, FOSL2, FOXA3, FOXG1, FOXJ1, FOXJ2,
FOXJ3, FOXK1, FOXK2, FOXL2, FOXN1, FOXN2, FOXN3, FOXN4, FOXO1, FOXO3, FOXO4, FOXP1, FOXQ1, FPGS, FRA10AC1, FRAT1, FRAT2, FREM1, FREM3, FRG1, FRG1BP, FRK, FRMD5, FRMD8, FRMPD1,
FRMPD4, FRY, FRYL, FSCB, FSCN1, FSD1, FSD1L, FSIP2, FSTL1, FSTL5, FTH1, FTL, FTO, FTSJ1, FTSJ3, FUBP1, FUBP3, FUCA1, FUNDC1, FUNDC2, FURIN, FUS, FUT3, FUT7, FUT8,
FUZ, FXN, FXR1, FXR2, FYB1, FYCO1, FYN, FYRD1, FYTTD1, FZD6, G3BP1, G3BP2, G6PC3, G6PD, GAA, GAB3, GAB4, GABARAP, GABARAPL2, GABARAPL3, GABPA, GABPB1, GABPB2, GABRE, GABRR1,
GADD45A, GADD45B, GADD45GIP1, GAK, GALC, GALE, GALK1, GALK2, GALM, GALNS, GALNT1, GALNT10, GALNT11, GALNT12, GALNT13, GALNT2, GALNT7, GALNT9, GALNTL5, GALNTL6, GALT, GANAB, GANC, GAP43, GAPDH,
GAPDHS, GAPVD1, GAR1, GAREM2, GARIN1B, GARNL3, GARS1, GART, GAS2, GAS7, GATA3, GATAD1, GATAD2A, GATAD2B, GATC, GATD1, GATD3, GBA2, GBE1, GBF1, GBP1, GBP2, GBP3, GBP4, GBP5,
GBP7, GCA, GCC1, GCC2, GCDH, GCFC2, GCH1, GCHFR, GCLC, GCLM, GCM1, GCN1, GCOM1, GCSH, GDE1, GDF11, GDI1, GDI2, GDPD1, GDPD2, GEMIN4, GEMIN5, GEN1, GET1, GET3,
GET4, GFAP, GFER, GFI1, GFM1, GFOD1, GFPT1, GFPT2, GFUS, GGA1, GGA2, GGA3, GGACT, GGCT, GGCX, GGH, GGNBP2, GGPS1, GH2, GHDC, GHITM, GID8, GIGYF1, GIGYF2, GIMAP1,
GIMAP2, GIMAP4, GIMAP5, GIMAP6, GIMAP7, GIMAP8, GIN1, GINM1, GINS1, GINS2, GINS3, GIPC1, GIT1, GIT2, GJA10, GK, GK2, GKAP1, GLA, GLB1, GLB1L, GLDN, GLE1, GLG1, GLI3,
GLIPR1, GLIPR2, GLMN, GLMP, GLO1, GLOD4, GLP1R, GLRX, GLRX2, GLRX3, GLRX5, GLS, GLT8D1, GLTP, GLUD1, GLUD2, GLUL, GLYR1, GM2A, GMDS, GMEB1, GMEB2, GMFB, GMFG, GMIP,
GMPPA, GMPPB, GMPR, GMPR2, GMPS, GNA11, GNA12, GNA13, GNA14, GNA15, GNAI1, GNAI2, GNAI3, GNAL, GNAO1, GNAQ, GNAS, GNAT1, GNAT2, GNAT3, GNAZ, GNB1, GNB2, GNB3, GNB4,
GNE, GNG10, GNG2, GNG5, GNG5B, GNG7, GNL1, GNL2, GNL3, GNL3L, GNLY, GNPAT, GNPDA1, GNPDA2, GNPNAT1, GNPTAB, GNPTG, GNS, GOLGA2, GOLGA3, GOLGA4, GOLGA5, GOLGA6L10, GOLGA6L3P, GOLGA6L9,
GOLGA7, GOLGA8A, GOLGA8J, GOLGA8K, GOLGA8M, GOLGA8N, GOLGA8O, GOLGA8Q, GOLGA8R, GOLGB1, GOLIM4, GOLM2, GOLPH3, GOLPH3L, GOLT1B, GON7, GOPC, GORASP2, GOSR1, GOSR2, GOT1, GOT2, GP1BA, GP1BB, GP5,
GP6, GP9, GPAA1, GPALPP1, GPAM, GPAT3, GPAT4, GPATCH1, GPATCH11, GPATCH4, GPATCH8, GPBP1, GPBP1L1, GPC5, GPCPD1, GPD1L, GPD2, GPHN, GPI, GPKOW, GPN1, GPN3, GPR107, GPR108, GPR12,
GPR153, GPR18, GPR27, GPR37, GPR65, GPRASP1, GPRIN2, GPRIN3, GPS1, GPS2, GPSM3, GPT2, GPX1, GPX3, GPX4, GPX7, GRAMD1B, GRAMD2A, GRAMD4, GRAP, GRAP2, GRB2, GRB7, GREM1, GRHPR,
GRID1, GRID2IP, GRIK2, GRIK3, GRIN2C, GRIN3A, GRINA, GRIPAP1, GRK2, GRK3, GRK4, GRK5, GRK6, GRM3, GRM4, GRM5, GRN, GRPEL1, GRPEL2, GRSF1, GRTP1, GRWD1, GSAP, GSDMA, GSDMD,
GSE1, GSK3A, GSK3B, GSKIP, GSN, GSPT1, GSPT2, GSR, GSS, GSTA4, GSTK1, GSTM1, GSTM2, GSTM3, GSTM4, GSTM5, GSTO1, GSTP1, GSTT1, GSTT2, GSTT2B, GSTZ1, GTF2A1, GTF2A2, GTF2B,
GTF2E1, GTF2E2, GTF2F1, GTF2F2, GTF2H1, GTF2H2, GTF2H2C, GTF2H4, GTF2H5, GTF2I, GTF2IRD2, GTF2IRD2B, GTF3C1, GTF3C2, GTF3C3, GTF3C4, GTF3C5, GTPBP1, GTPBP2, GTPBP4, GTPBP8, GUCA2A, GUCD1, GUCY1A1, GUCY1B1,
GUF1, GUK1, GUSB, GYG1, GYPC, GYS1, GYS2, GZMA, GZMB, GZMH, GZMK, GZMM, H0Y5S2, H1-0, H1-1, H1-10, H1-2, H1-3, H1-4, H1-5, H1-6, H1-8, H2AC1, H2AC11, H2AC12,
H2AC13, H2AC14, H2AC15, H2AC16, H2AC17, H2AC18, H2AC19, H2AC20, H2AC21, H2AC25, H2AC4, H2AC6, H2AC7, H2AC8, H2AX, H2AZ1, H2AZ2, H2BC1, H2BC10, H2BC11, H2BC12, H2BC13, H2BC14, H2BC15, H2BC17,
H2BC18, H2BC21, H2BC26, H2BC3, H2BC4, H2BC5, H2BC6, H2BC7, H2BC8, H2BC9, H2BW2, H3-3A, H3-3B, H3-4, H3-5, H3BLX2, H3BQZ7, H3C1, H3C10, H3C11, H3C12, H3C13, H3C14, H3C15, H3C2,
H3C3, H3C4, H3C6, H4C1, H4C11, H4C12, H4C13, H4C14, H4C15, H4C16, H4C2, H4C3, H4C4, H4C5, H4C6, H4C8, H4C9, H6PD, H7BYR5, H7C1X1, HACD2, HACD3, HACE1, HACL2, HADH,
HADHA, HADHB, HAGH, HAGHL, HAMP, HAND2, HAPLN1, HARS1, HARS2, HAS1, HAT1, HAUS1, HAUS3, HAUS4, HAUS7, HAUS8, HAVCR2, HAX1, HBA1, HBA2, HBB, HBD, HBE1, HBG1, HBG2,
HBS1L, HBZ, HCAR1, HCAR2, HCCS, HCFC1, HCFC1R1, HCFC2, HCK, HCLS1, HDAC1, HDAC10, HDAC2, HDAC3, HDAC4, HDAC5, HDAC6, HDAC7, HDAC8, HDDC2, HDDC3, HDGF, HDGFL1, HDGFL2, HDGFL3,
HDHD2, HDHD3, HDHD5, HDLBP, HEATR1, HEATR3, HEATR4, HEATR5A, HEATR5B, HEATR9, HEBP1, HEBP2, HECA, HECTD1, HECTD3, HECTD4, HEG1, HELQ, HELZ, HELZ2, HEMGN, HEMK1, HENMT1, HERC1, HERC2,
HERC4, HERC6, HERPUD1, HERPUD2, HEXA, HEXB, HEXIM1, HFM1, HGH1, HGS, HGSNAT, HHIP, HIBADH, HIBCH, HID1, HIF1A, HIF1AN, HIF3A, HIGD1A, HIGD2A, HIKESHI, HINT1, HINT2, HINT3, HIP1,
HIP1R, HIPK1, HIPK2, HIRIP3, HIVEP1, HIVEP2, HK1, HK2, HK3, HKDC1, HLA-A, HLA-B, HLA-C, HLA-DMA, HLA-DMB, HLA-DOA, HLA-DOB, HLA-DPA1, HLA-DPB1, HLA-DQA1, HLA-DQA2, HLA-DQB1, HLA-DQB2, HLA-DRA, HLA-DRB1,
HLA-DRB5, HLA-E, HLA-F, HLA-G, HLCS, HLF, HLTF, HM13, HMBOX1, HMCES, HMCN1, HMCN2, HMG20A, HMGA1, HMGB1, HMGB2, HMGB3, HMGCL, HMGCLL1, HMGCS1, HMGN1, HMGN2, HMGN3, HMGN4, HMMR,
HMOX1, HMOX2, HNRNPA0, HNRNPA1, HNRNPA1L2, HNRNPA2B1, HNRNPA3, HNRNPAB, HNRNPC, HNRNPCL1, HNRNPD, HNRNPDL, HNRNPF, HNRNPH1, HNRNPH2, HNRNPH3, HNRNPK, HNRNPL, HNRNPLL, HNRNPM, HNRNPR, HNRNPU, HNRNPUL1, HNRNPUL2, HOGA1,
HOMER1, HOMER3, HOOK1, HOOK3, HOPX, HOXA1, HOXB1, HOXB2, HOXD1, HP1BP3, HPCA, HPCAL1, HPCAL4, HPF1, HPGDS, HPRT1, HPS3, HPS5, HPS6, HPSE, HRAS, HRNR, HS1BP3, HS3ST3A1, HS3ST3B1,
HS3ST6, HS6ST2, HSBP1, HSCB, HSD11B1, HSD17B10, HSD17B11, HSD17B12, HSD17B4, HSD17B7, HSD17B8, HSDL2, HSF1, HSF2, HSF4, HSH2D, HSP90AA1, HSP90AB1, HSP90B1, HSPA12B, HSPA13, HSPA14, HSPA1A, HSPA1B, HSPA1L,
HSPA2, HSPA4, HSPA4L, HSPA5, HSPA6, HSPA8, HSPA9, HSPB1, HSPB6, HSPBP1, HSPD1, HSPE1, HSPH1, HTATIP2, HTATSF1, HTR6, HTT, HUS1, HUWE1, HVCN1, HYCC2, HYDIN, HYOU1, HYPK, I3L2F9,
IAH1, IARS1, IARS2, IBA57, IBTK, ICAM1, ICAM2, ICAM3, ICAM5, ICE1, ICE2, ID2, IDE, IDH1, IDH2, IDH3A, IDH3B, IDH3G, IDI1, IDI2, IDNK, IDS, IDUA, IER2, IER3IP1,
IER5, IFFO1, IFI16, IFI30, IFI35, IFI44, IFI6, IFIH1, IFIT2, IFIT3, IFIT5, IFITM1, IFITM2, IFITM3, IFNAR2, IFNG, IFNGR1, IFNGR2, IFNK, IFNW1, IFRD1, IFT140, IFT25, IFT27, IFT43,
IFT52, IFT57, IFT80, IGBP1, IGF2BP2, IGF2R, IGFBP7, IGFLR1, IGSF10, IGSF3, IGSF5, IGSF6, IGSF8, IK, IKBIP, IKBKB, IKBKE, IKBKG, IKZF1, IKZF2, IKZF3, IKZF4, IL10RA, IL10RB, IL16,
IL17RA, IL17RE, IL18, IL18BP, IL18R1, IL18RAP, IL1RAPL1, IL1RN, IL22RA2, IL23R, IL27RA, IL2RB, IL2RG, IL32, IL36R, IL4I1, IL7R, ILDR1, ILF2, ILF3, ILK, ILKAP, ILRUN, IMMP2L, IMMT,
IMP3, IMP4, IMPA1, IMPDH1, IMPDH2, INA, INCENP, INF2, ING1, ING3, ING4, ING5, INIP, INKA1, INKA2, INO80B, INO80C, INPP1, INPP4A, INPP5A, INPP5B, INPP5D, INPP5E, INPP5K, INPPL1,
INSIG1, INSIG2, INSL6, INSM2, INTS1, INTS10, INTS11, INTS12, INTS13, INTS14, INTS15, INTS2, INTS3, INTS4, INTS5, INTS6, INTS7, INTS8, INTS9, IP6K1, IP6K2, IPCEF1, IPO11, IPO13, IPO4,
IPO5, IPO7, IPO8, IPO9, IQCC, IQGAP1, IQGAP2, IQGAP3, IQSEC1, IQSEC2, IRAG2, IRAK1, IRAK1BP1, IRAK4, IREB2, IRF1, IRF2, IRF2BP1, IRF2BP2, IRF2BPL, IRF3, IRF4, IRF5, IRF7, IRF8,
IRF9, IRGC, IRGQ, IRS2, IRS4, IRX3, ISCA1, ISCA2, ISCU, ISG15, ISG20, ISG20L2, ISL2, ISOC1, ISOC2, IST1, ISY1, ISYNA1, ITCH, ITFG1, ITGA2, ITGA2B, ITGA4, ITGA5, ITGA6,
ITGA9, ITGAD, ITGAE, ITGAL, ITGAM, ITGAV, ITGAX, ITGB1, ITGB2, ITGB3BP, ITGB7, ITIH2, ITIH3, ITIH5, ITK, ITM2A, ITM2B, ITM2C, ITPA, ITPK1, ITPKB, ITPKC, ITPR1, ITPR2, ITPR3,
ITPRID2, ITPRIP, ITPRIPL2, ITSN1, ITSN2, IVD, IVNS1ABP, IWS1, JADE1, JADE2, JAGN1, JAK1, JAK2, JCAD, JCHAIN, JMJD1C, JMJD6, JMJD7, JOSD1, JOSD2, JPT1, JPT2, JSRP1, JTB, JUN,
JUNB, JUND, JUP, KALRN, KANK3, KANSL2, KANSL3, KARS1, KAT2A, KAT2B, KAT5, KAT6A, KAT6B, KAT7, KAT8, KATNA1, KATNAL2, KATNIP, KBTBD11, KBTBD2, KBTBD3, KBTBD4, KCMF1, KCNA6, KCNAB1,
KCNAB2, KCNC1, KCNG3, KCNG4, KCNH2, KCNH3, KCNH4, KCNH5, KCNH6, KCNJ16, KCNJ9, KCNK15, KCNK7, KCNMB2, KCNMB3, KCNN4, KCNS1, KCNT2, KCNV2, KCTD1, KCTD10, KCTD12, KCTD16, KCTD2, KCTD3,
KCTD5, KCTD7, KCTD8, KCTD9, KDELR1, KDELR2, KDM1A, KDM1B, KDM2A, KDM2B, KDM3A, KDM3B, KDM4A, KDM4B, KDM4C, KDM5A, KDM5C, KDM5D, KDM8, KDR, KDSR, KEAP1, KGD4, KHDC4, KHDRBS1,
KHDRBS2, KHDRBS3, KHNYN, KHSRP, KIAA0232, KIAA0319L, KIAA0513, KIAA0930, KIAA1143, KIAA1191, KIAA1328, KIAA1586, KIAA1614, KIAA1958, KIAA2013, KIDINS220, KIF13A, KIF13B, KIF16B, KIF19, KIF1A, KIF1B, KIF1C, KIF20B, KIF21A,
KIF21B, KIF22, KIF23, KIF27, KIF2A, KIF2B, KIF2C, KIF3A, KIF3B, KIF3C, KIF4A, KIF4B, KIF5A, KIF5B, KIF5C, KIF7, KIFAP3, KIFBP, KIFC2, KIFC3, KIN, KIR2DL2, KIR3DL1, KIR3DL2, KIR3DL3,
KIRREL2, KIT, KLB, KLC1, KLC2, KLC3, KLC4, KLF10, KLF11, KLF12, KLF13, KLF14, KLF16, KLF2, KLF3, KLF4, KLF6, KLF8, KLF9, KLHDC10, KLHDC2, KLHDC3, KLHDC4, KLHDC7B, KLHL13,
KLHL22, KLHL24, KLHL27, KLHL29, KLHL38, KLHL7, KLHL9, KLK1, KLK11, KLK14, KLK9, KLKB1, KLRB1, KLRC2, KLRC3, KLRC4, KLRD1, KLRF1, KLRK1, KM-PA-2, KMT2A, KMT2D, KMT2E, KMT5B, KMT5C,
KNG1, KNL1, KNTC1, KPLCE, KPNA1, KPNA2, KPNA3, KPNA4, KPNA5, KPNA6, KPNB1, KPRP, KRABD4, KRABD5, KRAS, KREMEN1, KRI1, KRIT1, KRR1, KRT1, KRT10, KRT12, KRT13, KRT14, KRT15,
KRT16, KRT17, KRT18, KRT19, KRT2, KRT20, KRT222, KRT23, KRT24, KRT25, KRT26, KRT27, KRT28, KRT3, KRT31, KRT32, KRT33A, KRT33B, KRT34, KRT35, KRT36, KRT37, KRT38, KRT39, KRT4,
KRT40, KRT5, KRT6A, KRT6B, KRT6C, KRT7, KRT71, KRT72, KRT73, KRT74, KRT75, KRT76, KRT77, KRT78, KRT79, KRT8, KRT80, KRT81, KRT82, KRT83, KRT84, KRT85, KRT86, KRT9, KRTAP3-2,
KRTAP4-2, KRTCAP2, KTN1, KXD1, KY, KYAT3, KYNU, L1CAM, L3MBTL3, LACTB, LACTB2, LACTBL1, LAGE3, LAIR1, LAIR2, LAMA1, LAMA2, LAMB4, LAMC2, LAMC3, LAMP1, LAMP2, LAMTOR1, LAMTOR2, LAMTOR3,
LAMTOR4, LAMTOR5, LANCL1, LANCL2, LANCL3, LAP3, LAPTM4A, LAPTM5, LARGE2, LARP1, LARP1B, LARP4, LARP4B, LARP7, LARS1, LARS2, LAS1L, LASP1, LAT, LAT2, LATS1, LAX1, LBH, LBR, LBX2,
LCA5, LCA5L, LCAT, LCK, LCLAT1, LCMT1, LCN2, LCN8, LCP1, LCP2, LCT, LDAH, LDB2, LDHA, LDHAL6A, LDHAL6B, LDHB, LDHC, LDLRAP1, LDOC1, LEMD2, LEMD3, LENG1, LENG8, LEO1,
LEPROT, LEPROTL1, LETM1, LETMD1, LGALS1, LGALS3, LGALS8, LGALS9, LGALS9B, LGALS9C, LGALSL, LHCGR, LHFPL6, LHPP, LHX8, LIF, LIG1, LIG3, LIG4, LILRA1, LILRA2, LILRA3, LILRA4, LILRA6, LILRB1,
LILRB2, LILRB3, LILRB5, LIMA1, LIMCH1, LIMD1, LIMD2, LIME1, LIMK1, LIMS1, LIMS2, LIMS4, LIN28B, LIN54, LIN7A, LIN7B, LIN7C, LINC02089, LINS1, LIPA, LIPE, LIPI, LIPJ, LIPM, LIPT1,
LITAF, LL0XNC01-19D8, LLGL1, LLGL2, LLPH, LMAN1, LMAN2, LMAN2L, LMBR1L, LMBRD1, LMF2, LMNA, LMNB1, LMNB2, LMNTD1, LMO2, LMO4, LMOD3, LMTK1, LMTK2, LMTK3, LNPEP, LNPK, LOC100653515, LOC101060037,
LOC101060360, LOC101060440, LOC728763, LONP1, LONP2, LONRF2, LORICRIN, LOXL3, LPAR6, LPCAT1, LPCAT2, LPCAT3, LPGAT1, LPIN1, LPIN2, LPO, LPP, LPXN, LRBA, LRCH1, LRCH3, LRCH4, LRIF1, LRIG1, LRIG3,
LRMDA, LRP1, LRP10, LRP11, LRP2, LRP8, LRPAP1, LRPPRC, LRR1, LRRC1, LRRC25, LRRC27, LRRC39, LRRC40, LRRC47, LRRC49, LRRC4C, LRRC57, LRRC58, LRRC59, LRRC61, LRRC66, LRRC7, LRRC75A, LRRC8A,
LRRC8C, LRRC8D, LRRCC1, LRRD1, LRRFIP1, LRRFIP2, LRRIQ1, LRRIQ3, LRRK1, LRRK2, LRRTM4, LRSAM1, LRWD1, LSAMP, LSG1, LSM1, LSM10, LSM12, LSM14B, LSM2, LSM3, LSM4, LSM5, LSM6, LSM7,
LSMEM2, LSP1, LSS, LTA4H, LTAP1, LTBP1, LTBR, LTF, LTN1, LTV1, LUC7L, LUC7L2, LUC7L3, LUZP1, LUZP2, LXN, LY6E, LY6G5B, LY75-CD302, LY86, LYAR, LYL1, LYPD2, LYPD3, LYPLA1,
LYPLA2, LYPLAL1, LYRM1, LYRM7, LYSMD1, LYSMD2, LYSMD4, LYST, LYZ, LZIC, LZTFL1, LZTR1, LZTS2, M6PR, MAB21L4, MACF1, MACROD1, MACROD2, MACROH2A1, MACROH2A2, MAD1L1, MAD2L1, MAD2L2, MADD, MAEA,
MAF, MAF1, MAFB, MAFF, MAFG, MAFK, MAGED1, MAGED2, MAGEF1, MAGEH1, MAGI1, MAGI3, MAGOH, MAGOHB, MAGT1, MAIP1, MAK, MAK16, MALSU1, MALT1, MAML1, MAML3, MAN1A1, MAN1A2, MAN1B1,
MAN2A1, MAN2A2, MAN2B1, MAN2B2, MAN2C1, MANBA, MANF, MAP10, MAP1A, MAP1B, MAP1LC3A, MAP1LC3B, MAP1LC3B2, MAP1S, MAP2K1, MAP2K2, MAP2K3, MAP2K4, MAP2K5, MAP2K6, MAP3K11, MAP3K12, MAP3K15, MAP3K2, MAP3K3,
MAP3K4, MAP3K5, MAP3K7, MAP3K8, MAP3K9, MAP4, MAP4K1, MAP4K2, MAP4K4, MAP4K5, MAP6, MAP7, MAP7D1, MAP7D3, MAPK1, MAPK10, MAPK13, MAPK14, MAPK15, MAPK1IP1L, MAPK3, MAPK4, MAPK6, MAPK7, MAPK8,
MAPK8IP2, MAPK8IP3, MAPK9, MAPKAP1, MAPKAPK2, MAPKAPK3, MAPKAPK5, MAPKBP1, MAPRE1, MAPRE2, MAPRE3, MARCHF4, MARCHF5, MARCHF6, MARCHF7, MARCHF8, MARCKS, MARCKSL1, MARF1, MARK1, MARK2, MARK3, MARK4, MARS1, MARVELD3,
MASP1, MAST2, MAST3, MAT1A, MAT2A, MAT2B, MATK, MATR3, MAU2, MAVS, MAX, MAZ, MBD1, MBD2, MBD3, MBD4, MBL2, MBLAC2, MBNL1, MBNL2, MBNL3, MBOAT1, MBOAT7, MBP, MBTPS1,
MCAM, MCC, MCCC1, MCCC2, MCCD1, MCEE, MCEMP1, MCF2L, MCF2L2, MCFD2, MCL1, MCM10, MCM2, MCM3, MCM3AP, MCM4, MCM5, MCM6, MCM7, MCM8, MCMBP, MCOLN1, MCOLN3, MCTP1, MCTP2,
MCTS1, MCU, MCUB, MCUR1, MDC1, MDGA1, MDGA2, MDH1, MDH2, MDN1, MDP1, ME2, ME3, MEA1, MEAF6, MEAK7, MECP2, MECR, MED1, MED10, MED11, MED12L, MED13, MED13L, MED14,
MED15, MED16, MED17, MED18, MED20, MED21, MED22, MED23, MED24, MED25, MED27, MED28, MED29, MED30, MED31, MED4, MED7, MED8, MEF2A, MEF2B, MEF2C, MEF2D, MEFV, MEGF9, MEI1,
MEN1, MEPCE, MEPE, MERTK, MESD, MET, METAP1, METAP2, METTL1, METTL13, METTL14, METTL15, METTL16, METTL18, METTL21A, METTL26, METTL2B, METTL3, METTL5, METTL9, MEX3C, MFAP1, MFAP3, MFAP3L, MFF,
MFGE8, MFN1, MFN2, MFNG, MFRP, MFSD1, MFSD2A, MGA, MGAT1, MGAT2, MGAT3, MGAT4A, MGAT5B, MGMT, MGRN1, MGST1, MGST2, MGST3, MIA2, MIA3, MIB1, MICAL1, MICAL2, MICAL3, MICALL1,
MICB, MICOS10, MICOS13, MICU1, MICU2, MID1IP1, MIDEAS, MIDN, MIEF1, MIEF2, MIEN1, MIER1, MIF, MIF4GD, MIGA2, MIIP, MIMS1, MIMS2, MINDY2, MINK1, MIOS, MIPOL1, MIR9-1HG, MIS12, MIS18BP1,
MISO1, MISP, MITD1, MITF, MIX23, MKNK1, MKNK2, MKRN1, MKRN2, MKS1, MLC1, MLEC, MLF2, MLH1, MLKL, MLLT1, MLLT10, MLLT6, MLST8, MLX, MLYCD, MMAA, MMAB, MMADHC, MMD,
MMGT1, MMP19, MMP24, MMP25, MMP3, MMRN1, MMS19, MMUT, MNAT1, MND1, MNDA, MNMIP1, MNS1, MNT, MOAP1, MOB1A, MOB1B, MOB2, MOB3A, MOB3B, MOB3C, MOB4, MOCS2, MOCS3, MOGAT2,
MOGS, MON1A, MON1B, MON2, MORC1, MORC2, MORC3, MORC4, MORF4L1, MORF4L2, MOSPD2, MOSPD3, MOV10, MPC1, MPC2, MPDU1, MPEG1, MPG, MPHOSPH10, MPHOSPH6, MPHOSPH8, MPHOSPH9, MPI, MPIG6B, MPLKIP,
MPO, MPP1, MPP2, MPP7, MPPE1, MPPED1, MPRIP, MPST, MPV17, MPV17L2, MPZL1, MR1, MRC2, MRE11, MREG, MRFAP1, MRFAP1L1, MRGBP, MRI1, MRM2, MRM3, MROH1, MROH2B, MROH7, MRPL1,
MRPL10, MRPL11, MRPL12, MRPL13, MRPL14, MRPL15, MRPL16, MRPL17, MRPL18, MRPL19, MRPL2, MRPL20, MRPL21, MRPL22, MRPL23, MRPL24, MRPL27, MRPL28, MRPL3, MRPL32, MRPL33, MRPL34, MRPL37, MRPL38, MRPL39
